P-body assembly (GO:0033962)
Homo sapiens, miEAA, GO Annotations indirect mature

microRNAs (449):
hsa-let-7a-5p, hsa-let-7b-5p, hsa-let-7c-5p, hsa-let-7d-5p, hsa-let-7e-5p, hsa-let-7f-5p, hsa-let-7g-5p, hsa-let-7i-5p, hsa-miR-1-3p, hsa-miR-103a-3p, hsa-miR-106a-5p, hsa-miR-106b-5p, hsa-miR-1184, hsa-miR-1197, hsa-miR-1205, hsa-miR-122-5p, hsa-miR-1226-3p, hsa-miR-1231, hsa-miR-1233-5p, hsa-miR-1237-3p, hsa-miR-124-3p, hsa-miR-1245a, hsa-miR-1247-3p, hsa-miR-1248, hsa-miR-125a-5p,
hsa-miR-125b-5p, hsa-miR-1271-3p, hsa-miR-1275, hsa-miR-1277-5p, hsa-miR-128-3p, hsa-miR-1285-3p, hsa-miR-1291, hsa-miR-1295b-5p, hsa-miR-1296-5p, hsa-miR-1305, hsa-miR-130a-3p, hsa-miR-130b-3p, hsa-miR-130b-5p, hsa-miR-1323, hsa-miR-134-3p, hsa-miR-139-5p, hsa-miR-141-5p, hsa-miR-143-3p, hsa-miR-144-3p, hsa-miR-145-5p, hsa-miR-1468-3p, hsa-miR-146a-5p, hsa-miR-146b-3p, hsa-miR-146b-5p, hsa-miR-148a-3p,
hsa-miR-148b-3p, hsa-miR-149-5p, hsa-miR-152-3p, hsa-miR-155-5p, hsa-miR-15a-5p, hsa-miR-15b-5p, hsa-miR-16-1-3p, hsa-miR-16-5p, hsa-miR-17-3p, hsa-miR-17-5p, hsa-miR-181a-2-3p, hsa-miR-182-5p, hsa-miR-187-5p, hsa-miR-18a-3p, hsa-miR-190a-3p, hsa-miR-1912-3p, hsa-miR-192-5p, hsa-miR-195-5p, hsa-miR-196a-3p, hsa-miR-196a-5p, hsa-miR-19a-3p, hsa-miR-19b-3p, hsa-miR-202-3p, hsa-miR-202-5p, hsa-miR-2053,
hsa-miR-20a-5p, hsa-miR-20b-5p, hsa-miR-2114-3p, hsa-miR-215-5p, hsa-miR-216a-3p, hsa-miR-218-5p, hsa-miR-22-3p, hsa-miR-221-3p, hsa-miR-222-3p, hsa-miR-24-3p, hsa-miR-2682-3p, hsa-miR-26a-5p, hsa-miR-26b-5p, hsa-miR-28-3p, hsa-miR-2909, hsa-miR-297, hsa-miR-299-3p, hsa-miR-29a-3p, hsa-miR-29b-3p, hsa-miR-29c-3p, hsa-miR-301a-3p, hsa-miR-301b-3p, hsa-miR-302a-3p, hsa-miR-302b-3p, hsa-miR-302c-3p,
hsa-miR-302c-5p, hsa-miR-302d-3p, hsa-miR-302e, hsa-miR-30a-3p, hsa-miR-30a-5p, hsa-miR-30b-5p, hsa-miR-30c-5p, hsa-miR-30d-3p, hsa-miR-30d-5p, hsa-miR-30e-3p, hsa-miR-30e-5p, hsa-miR-31-5p, hsa-miR-3116, hsa-miR-3124-3p, hsa-miR-3135a, hsa-miR-3136-3p, hsa-miR-3136-5p, hsa-miR-3151-5p, hsa-miR-3158-3p, hsa-miR-3158-5p, hsa-miR-3173-3p, hsa-miR-3173-5p, hsa-miR-3175, hsa-miR-3176, hsa-miR-3177-5p,
hsa-miR-3182, hsa-miR-3187-5p, hsa-miR-3190-3p, hsa-miR-3190-5p, hsa-miR-3192-5p, hsa-miR-320a-3p, hsa-miR-320c, hsa-miR-324-5p, hsa-miR-329-3p, hsa-miR-331-3p, hsa-miR-335-5p, hsa-miR-337-3p, hsa-miR-339-5p, hsa-miR-33a-3p, hsa-miR-342-5p, hsa-miR-3606-3p, hsa-miR-3606-5p, hsa-miR-361-5p, hsa-miR-3613-3p, hsa-miR-362-3p, hsa-miR-3654, hsa-miR-3663-5p, hsa-miR-3665, hsa-miR-3666, hsa-miR-3681-3p,
hsa-miR-3688-5p, hsa-miR-3689d, hsa-miR-369-3p, hsa-miR-3691-3p, hsa-miR-3714, hsa-miR-371b-5p, hsa-miR-372-3p, hsa-miR-373-3p, hsa-miR-373-5p, hsa-miR-374a-5p, hsa-miR-374b-3p, hsa-miR-374b-5p, hsa-miR-376c-3p, hsa-miR-377-5p, hsa-miR-382-5p, hsa-miR-3922-3p, hsa-miR-3924, hsa-miR-3926, hsa-miR-3940-5p, hsa-miR-3941, hsa-miR-409-5p, hsa-miR-410-3p, hsa-miR-421, hsa-miR-423-3p, hsa-miR-423-5p,
hsa-miR-425-5p, hsa-miR-4251, hsa-miR-4252, hsa-miR-4272, hsa-miR-4274, hsa-miR-4276, hsa-miR-4277, hsa-miR-4284, hsa-miR-4293, hsa-miR-4295, hsa-miR-4297, hsa-miR-4300, hsa-miR-4302, hsa-miR-4311, hsa-miR-4316, hsa-miR-4318, hsa-miR-4319, hsa-miR-4324, hsa-miR-4421, hsa-miR-4422, hsa-miR-4428, hsa-miR-4433a-3p, hsa-miR-4433b-3p, hsa-miR-4436b-5p, hsa-miR-4438,
hsa-miR-4439, hsa-miR-4446-3p, hsa-miR-4447, hsa-miR-4458, hsa-miR-4472, hsa-miR-4474-3p, hsa-miR-4477b, hsa-miR-4484, hsa-miR-4500, hsa-miR-4507, hsa-miR-4513, hsa-miR-4519, hsa-miR-4520-3p, hsa-miR-4524a-3p, hsa-miR-4524a-5p, hsa-miR-4524b-5p, hsa-miR-4525, hsa-miR-454-3p, hsa-miR-454-5p, hsa-miR-4540, hsa-miR-455-3p, hsa-miR-455-5p, hsa-miR-4635, hsa-miR-4638-3p, hsa-miR-4640-5p,
hsa-miR-4651, hsa-miR-4653-3p, hsa-miR-4660, hsa-miR-4664-5p, hsa-miR-4665-5p, hsa-miR-4666a-5p, hsa-miR-4668-5p, hsa-miR-4684-5p, hsa-miR-4686, hsa-miR-4693-5p, hsa-miR-4698, hsa-miR-4699-3p, hsa-miR-4707-5p, hsa-miR-4721, hsa-miR-4723-5p, hsa-miR-4726-5p, hsa-miR-4731-5p, hsa-miR-4733-3p, hsa-miR-4746-5p, hsa-miR-4753-3p, hsa-miR-4753-5p, hsa-miR-4768-3p, hsa-miR-4768-5p, hsa-miR-4778-5p, hsa-miR-4789-3p,
hsa-miR-4797-5p, hsa-miR-484, hsa-miR-485-5p, hsa-miR-488-3p, hsa-miR-491-5p, hsa-miR-493-5p, hsa-miR-5008-5p, hsa-miR-5010-5p, hsa-miR-5011-5p, hsa-miR-505-3p, hsa-miR-508-5p, hsa-miR-5088-5p, hsa-miR-5089-3p, hsa-miR-5089-5p, hsa-miR-512-3p, hsa-miR-513a-3p, hsa-miR-513c-3p, hsa-miR-5189-5p, hsa-miR-518a-5p, hsa-miR-5190, hsa-miR-519d-3p, hsa-miR-520a-3p, hsa-miR-520b-3p, hsa-miR-520c-3p, hsa-miR-520d-3p,
hsa-miR-520e-3p, hsa-miR-520g-3p, hsa-miR-520h, hsa-miR-526b-3p, hsa-miR-527, hsa-miR-532-5p, hsa-miR-544a, hsa-miR-544b, hsa-miR-545-3p, hsa-miR-548a-3p, hsa-miR-548ac, hsa-miR-548ae-3p, hsa-miR-548ah-3p, hsa-miR-548aj-3p, hsa-miR-548aj-5p, hsa-miR-548am-3p, hsa-miR-548an, hsa-miR-548aq-3p, hsa-miR-548ar-3p, hsa-miR-548aw, hsa-miR-548az-3p, hsa-miR-548bb-3p, hsa-miR-548d-3p, hsa-miR-548e-3p, hsa-miR-548e-5p,
hsa-miR-548f-3p, hsa-miR-548f-5p, hsa-miR-548g-5p, hsa-miR-548h-3p, hsa-miR-548j-3p, hsa-miR-548m, hsa-miR-548o-3p, hsa-miR-548v, hsa-miR-548x-3p, hsa-miR-548x-5p, hsa-miR-548z, hsa-miR-550a-3-5p, hsa-miR-550a-5p, hsa-miR-550b-2-5p, hsa-miR-550b-3p, hsa-miR-554, hsa-miR-5571-5p, hsa-miR-558, hsa-miR-5580-3p, hsa-miR-5581-5p, hsa-miR-5582-3p, hsa-miR-5584-3p, hsa-miR-5586-3p, hsa-miR-5586-5p, hsa-miR-5587-3p,
hsa-miR-5591-5p, hsa-miR-567, hsa-miR-5689, hsa-miR-5690, hsa-miR-5692b, hsa-miR-5692c, hsa-miR-5698, hsa-miR-5699-3p, hsa-miR-582-5p, hsa-miR-587, hsa-miR-589-5p, hsa-miR-603, hsa-miR-605-5p, hsa-miR-6074, hsa-miR-6077, hsa-miR-608, hsa-miR-6081, hsa-miR-6086, hsa-miR-6089, hsa-miR-6090, hsa-miR-612, hsa-miR-6134, hsa-miR-615-3p, hsa-miR-616-5p, hsa-miR-619-5p,
hsa-miR-625-5p, hsa-miR-627-3p, hsa-miR-644a, hsa-miR-646, hsa-miR-6501-3p, hsa-miR-6504-3p, hsa-miR-6506-5p, hsa-miR-6508-3p, hsa-miR-6509-3p, hsa-miR-6512-3p, hsa-miR-652-3p, hsa-miR-654-3p, hsa-miR-657, hsa-miR-661, hsa-miR-6720-5p, hsa-miR-6726-5p, hsa-miR-6737-5p, hsa-miR-6742-5p, hsa-miR-6747-5p, hsa-miR-675-3p, hsa-miR-6756-5p, hsa-miR-676-5p, hsa-miR-6763-3p, hsa-miR-6766-5p, hsa-miR-6768-3p,
hsa-miR-6769a-5p, hsa-miR-6769b-5p, hsa-miR-6775-3p, hsa-miR-6778-5p, hsa-miR-6781-3p, hsa-miR-6793-5p, hsa-miR-6796-5p, hsa-miR-6799-3p, hsa-miR-6799-5p, hsa-miR-6807-5p, hsa-miR-6809-3p, hsa-miR-6812-5p, hsa-miR-6815-5p, hsa-miR-6819-5p, hsa-miR-6823-3p, hsa-miR-6827-5p, hsa-miR-6833-3p, hsa-miR-6834-3p, hsa-miR-6838-3p, hsa-miR-6849-3p, hsa-miR-6851-5p, hsa-miR-6855-3p, hsa-miR-6857-3p, hsa-miR-6860, hsa-miR-6865-5p,
hsa-miR-6867-5p, hsa-miR-6868-3p, hsa-miR-6870-5p, hsa-miR-6878-5p, hsa-miR-6880-5p, hsa-miR-6882-3p, hsa-miR-6889-3p, hsa-miR-6891-5p, hsa-miR-7-1-3p, hsa-miR-7-2-3p, hsa-miR-7-5p, hsa-miR-7111-5p, hsa-miR-7114-5p, hsa-miR-7151-3p, hsa-miR-7152-3p, hsa-miR-7153-5p, hsa-miR-7155-3p, hsa-miR-7159-5p, hsa-miR-7162-3p, hsa-miR-744-5p, hsa-miR-759, hsa-miR-766-3p, hsa-miR-769-5p, hsa-miR-7847-3p, hsa-miR-7976,
hsa-miR-8062, hsa-miR-8063, hsa-miR-8079, hsa-miR-8485, hsa-miR-874-3p, hsa-miR-877-3p, hsa-miR-877-5p, hsa-miR-885-3p, hsa-miR-888-3p, hsa-miR-889-3p, hsa-miR-891a-3p, hsa-miR-892a, hsa-miR-920, hsa-miR-921, hsa-miR-92a-2-5p, hsa-miR-92a-3p, hsa-miR-93-3p, hsa-miR-93-5p, hsa-miR-939-3p, hsa-miR-943, hsa-miR-944, hsa-miR-96-5p, hsa-miR-98-5p, hsa-miR-99b-5p
